Organism: Homo sapiens
Source: Harmonizome dataset GeneRIF Biological Term Annotations
Set type: biological term
Association: gene-biological term associations from literature-supported statements describing functions of genes
Measurement: association by literature curation

Genes (335):
ABCG2, ACE, ACSL3, ADAMTS13, ADIPOQ, AFP, AGER, AGT, AGTR1, AGTR2, AHR, AKT1, ALB, ALOX15, ALOX15B, ALOX5, ANG, ANGPT1, ANGPT2, ANXA2, ANXA5, ARG2, ARHGEF2, AVP, BACH2,
BCAR1, BDNF, BGN, BIRC3, BIRC5, BMP2, BMP4, BMX, BSG, CASP3, CCL16, CCL2, CCL21, CCN1, CCN2, CCR3, CD14, CD163, CD274, CD34, CD40, CD40LG, CD74, CD8A, CD93,
CDH5, CDKN2A, CFH, CHEK1, CHKA, CITED2, CLCN3, CLDN5, CLU, CNR2, CNTF, COL3A1, COL6A2, CRHR2, CSF3, CTLA4, CTSB, CTSL, CXADR, CXCL1, CXCL12, CXCL3, CXCL5, CXCL6, CXCL8,
CXCR4, CYBB, DCN, DEFB4A, DKK1, DLL1, DPP4, ECE1, EDN1, EFNB2, EGFL7, EGFR, ELN, ENO2, EOLA1, EPO, ESR2, ETV6, F10, F11, F12, F2, F2R, F2RL1, F3,
F5, F7, FAS, FCGR2B, FGF1, FGF2, FLT1, FN1, FOS, FOXO3, FOXP3, GDF15, GHRL, GLUD1, GRK2, GSK3B, GSTK1, HAS1, HAS2, HAS3, HFE, HGF, HIF1A, HLA-G, HMGA2,
HMGCR, HMOX1, HSD11B1, HSD17B2, HSPG2, ICAM1, IDO1, IFNB1, IGF1, IGFBP3, IL10, IL15, IL17A, IL19, IL2, IL21, IL33R, IL4, IL6, INHA, INHBB, INS, ITGA5, ITGAV, ITGB1,
ITGB3, ITGB4, ITGB5, JAG1, JAK2, JUN, KDR, KITLG, KLF2, KLK1, KLRB1, LCN2, LEP, LEPR, LGALS1, LGALS3, LTBR, LYN, MAOA, MAPK1, MAPK14, MAPK3, MASP1, MCAM, MIF,
MIR10A, MIR124-1, MIR143, MIR145, MIR146A, MIR155, MIR19A, MIR19B1, MIR214, MIR299, MIR29A, MIR361, MIR9-1, MIRLET7C, MMP13, MMP2, MMP3, MMP8, MMP9, MSI1, MTHFR, MTOR, MX1, MXRA8, MYC,
NAMPT, NANOG, NCR3, NFKB1, NOS2, NOS3, NOSTRIN, NOTCH1, NOTCH4, NOX4, NPPA, NPPB, NRAS, OSM, OXT, P4HB, PAK1, PAPPA, PARP1, PDGFD, PECAM1, PF4, PGR, PIK3CG, PITX2,
PLAT, PLAU, PLAUR, PLCG1, PLG, PNOC, POU5F1, PPARA, PPARG, PPIA, PRCP, PRKCD, PRKCZ, PROC, PROCR, PROM1, PTGFR, PTGS2, PTK2, PTK2B, PTPRC, PXN, RAC1, RAP1A, RAPGEF3,
RBP4, RELA, RET, RETN, RHOA, RORA, RPS6KB1, RUNX1, RUNX1T1, S100A13, S100A6, S100A8, S100A9, S1PR1, SCGB1A1, SELE, SELP, SEMA3A, SEMA3B, SEPTIN11, SERPINE1, SERPINF1, SH2B3, SIRT1, SLC29A1,
SLC29A2, SLC31A1, SLC38A2, SMAD2, SMAD3, SMAD6, SOCS3, SOST, SOX2, SOX9, SP1, SPP1, SRC, SST, STAT3, STAT5A, SULT2A1, SUSD6, TERF2, TERT, TF, TFPI, TGFB1, TGFB3, TGFBR2,
TGM1, TGM2, THBD, THBS1, THY1, TIMP1, TIMP3, TLR3, TLR4, TNF, TNFAIP3, TNFRSF10A, TNFRSF10B, TNFRSF11B, TNFRSF12A, TNFRSF14, TNFSF11, TNFSF12, TNFSF14, TP53, TP53BP1, TSLP, UCN, UCP2, UTS2,
VASH1, VCAM1, VCAN, VEGFA, VEGFD, VTCN1, VTN, VWF, XBP1, ZYX

Gene set: umbilical
